# neu-laxova syndrome due to 3-phosphoserine phosphatase deficiency

Organism: Homo sapiens
Source: GenCC gene-disease validity submissions

Genes (1):
- PSPH (phosphoserine phosphatase): supportive (autosomal recessive, Orphanet) PMID:25152457

Identifier: MONDO:0035930
